Organism: Sus scrofa
Source: Gene Ontology annotations
Aspect: biological process
Evidence codes: IEA electronic annotation

Genes annotated directly (1):
- IL23A (interleukin 23 subunit alpha): involved in, IEA

Further genes annotated to more specific terms (84):
VNN1 ANXA1 AGER POU4F1 STAT5B IFNG ATP11C IHH OCSTAMP PPARGC1B RHOH SHH RUNX3 PRKDC AXL TREM2 ZMIZ1 PLA2G3 TRAF6 TESC MMP14 XBP1 ZBTB16 GAS6 AMBRA1
SPI1 IL12B INPP5D MALT1 TNFSF9 STAT5A MDK TNFSF11 CD27 TNF PCID2 IL18 RIPK1 HCLS1 BRD2 FOXP3 DDRGK1 FES CBFB ZBTB1 CD4 KLHL25 CSF1 DCSTAMP IL34
SOX4 IL4 CTNNBIP1 AP3B1 LEF1 EP300 TRIB1 CCR1 KAT5 HAX1 DUSP10 ZBTB7B NFKBIZ GATA3 FOXO3 CD74 SOX12 TGFB1 EEIG1 SART1 IL4I1 RHOA RARA TYROBP NKAP
RASGRP1 RAG1 SYK PCK1 GLI3 EVI2B HSF1 POU4F2 TNFRSF11A

GO term: positive regulation of leukocyte differentiation
Any process that activates or increases the frequency, rate or extent of leukocyte differentiation.
Identifier: GO:1902107
Synonyms: positive regulation of immune cell differentiation; positive regulation of leucocyte differentiation; up regulation of immune cell differentiation; up regulation of leucocyte differentiation; up regulation of leukocyte differentiation; up-regulation of immune cell differentiation
Parent terms: is a regulation of leukocyte differentiation; is a positive regulation of hemopoiesis
Regulates: positively regulates leukocyte differentiation
Child terms with annotated genes: positive regulation of myeloid leukocyte differentiation (32); positive regulation of lymphocyte differentiation (54); positive regulation of dendritic cell differentiation (1)
